Organism: Mus musculus
Source: Rat Genome Database disease ontology annotations
Evidence codes: IAGP association of genotype and phenotype; ISO sequence orthology

Genes annotated directly (12):
- Ache (acetylcholinesterase): treatment, ISO PMID:27491636
- Ada (adenosine deaminase): treatment, ISO PMID:27491636
- Cpa1 (carboxypeptidase A1, pancreatic): ISO PMID:15865404
- Enpp2 (ectonucleotide pyrophosphatase/phosphodiesterase 2): ISO PMID:24361405
- Gpx1 (glutathione peroxidase 1): treatment, ISO PMID:24954678
- Gpx4 (glutathione peroxidase 4): ISO from CTD PMID:20643113
- Gsr (glutathione reductase): treatment, ISO PMID:24200859
- Htt (huntingtin): ISO from CTD PMID:19845833
- Il6 (interleukin 6): ISO PMID:19462680
- Mt3 (metallothionein 3): IAGP PMID:20371971
- Nudt1 (nudix hydrolase 1): ISO PMID:11817101
- Selenop (selenoprotein P): ISO from CTD PMID:20643113

Disease: Cadmium Poisoning
Poisoning occurring after exposure to cadmium compounds or fumes. It may cause gastrointestinal syndromes, anemia, or pneumonitis.
Identifier: DOID:9001191
Synonyms: Itai Itai
Parent terms: is a Poisoning
